Compound: REMOXIPRIDE
Species: Homo sapiens
Database: DGIdb

Targets (6):
- CYP2C19 (cytochrome P450 family 2 subfamily C member 19): DTC
- CYP1A2 (cytochrome P450 family 1 subfamily A member 2): DTC
- CYP2D6 (cytochrome P450 family 2 subfamily D member 6 (gene/pseudogene)): DTC
- CYP2C9 (cytochrome P450 family 2 subfamily C member 9): DTC
- DRD2 (dopamine receptor D2): inhibitor; ChEMBL, TEND, TdgClinicalTrial
- CYP3A4 (cytochrome P450 family 3 subfamily A member 4): DTC
